ovary (part 7 of 7)
Mus musculus, Alliance of Genome Resources curated wild-type expression

Identifier: EMAPA:17962
Parent terms: is a gonad; is a organ; part of female reproductive system
Child terms with annotated genes: surface epithelium of ovary (41); germ cell of ovary (1714); rete ovarii of ovary (9); mesenchymal stroma of ovary (133); developing vasculature of ovary (21); vasculature of ovary (4); corpus luteum (54); tunica albuginea of ovary (3); ovigerous cord (1649); ovary follicle (278); ovary theca (36); ovary cortex (3); ovary medulla (1)
Aspect: anatomical structure
Further genes annotated only to more specific terms: 812

Genes expressed here, continued:
- D11Pas57: (TS28, RT-PCR) PMID:12383505
- Psme3: (TS21, RNA in situ)
- Lhfpl6: (TS28, RT-PCR) PMID:26964900
- Zfp185 (zinc finger protein 185): (TS28, RT-PCR) PMID:8828036; (TS23, RNA in situ); 1 more
- Jmjd8: (TS28, knock-in reporter) PMID:24194600
- Cfi (complement component factor i): (TS28, RT-PCR)
- Igsf11: (TS28, knock-in reporter) PMID:24194600
- Neurl2: (TS28, knock-in reporter) PMID:24194600
- AA465934: (TS28, RT-PCR) PMID:12383505
- Insyn2b: (TS20, RT-PCR) PMID:19864314; (TS20, RT-PCR) PMID:22844512; 2 more
- Rab3gap2: (TS28, knock-in reporter) PMID:24194600
- Grik5 (glutamate receptor, ionotropic, kainate 5 (gamma 2)): (TS28, RT-PCR); (TS23, RNA in situ)
- Mir34c: (TS28, RT-PCR) PMID:24982181
- F2rl1: (TS28, RT-PCR) PMID:20152175
- Klf13: (TS23, RNA in situ)
- Vegfa: (TS23, RNA in situ); (TS28, RT-PCR) PMID:9846489; 3 more
- Ppp1r14b: (TS23, RNA in situ)
- Rpl29: (TS28, northern) PMID:8224911
- Steap3 (STEAP family member 3): (TS28, knock-in reporter) PMID:24194600
- Fxyd2: (TS28, RT-PCR) PMID:11526196
- Dnm3os (dynamin 3, opposite strand): (TS21, RNA in situ)
- Irx2: (TS23, RNA in situ)
- Mthfd1l (methylenetetrahydrofolate dehydrogenase (NADP+ dependent) 1-like): (TS28, RT-PCR) PMID:24733394
- Cd44: (TS28, RT-PCR) PMID:24982181; (TS28, RT-PCR)
- Lamb1: (TS20, RNA in situ); (TS20, RNA in situ) PMID:17452023; 2 more
- Cck: (TS28, RT-PCR); (TS28, knock-in reporter) PMID:24194600
- Tubb5: (TS28, RT-PCR)
- Inhbb: (TS28, RT-PCR) PMID:17071781; (TS21, RT-PCR) PMID:18250097; 5 more
- Thrap3: (TS23, RNA in situ)
- Ehmt2: (TS23, RT-PCR) PMID:35084365
- Mmrn2: (TS28, RT-PCR) PMID:14996434
- Uhrf1: (TS23, RNA in situ)
- Ywhae: (TS28, northern) PMID:7750640
- Sp6 (trans-acting transcription factor 6): (TS23, RNA in situ)
- 4930447C04Rik: (TS24, RNA in situ); (TS27, RNA in situ)
- Rilpl1: (TS28, knock-in reporter) PMID:24194600
- Snapc5: (TS23, RNA in situ)
- Nos3: (TS28, RT-PCR)
- Col5a2: (TS20, RNA in situ)
- Phip: (TS23, RNA in situ)
- Kdm6b: (TS23, RT-PCR) PMID:35084365
- Ube2c: (TS28, knock-in reporter) PMID:24194600
- Sptssb: (TS28, knock-in reporter) PMID:24194600
- Crat: (TS23, RNA in situ)
- Sstr1: (TS28, RT-PCR)
- Dmrt3: (TS20, RT-PCR) PMID:12609607; (TS22, RT-PCR) PMID:12609607; 3 more
- Pcp4: (TS28, RT-PCR) PMID:12466854
- Ahi1: (TS28, western) PMID:18785627
- Hoxa3: (TS28, RT-PCR)
- Tgfb1i1: (TS23, RNA in situ); (TS21, RNA in situ)
- Cbln3: (TS28, knock-in reporter) PMID:24194600
- Zfp142: (TS23, RNA in situ)
- Gad1: (TS28, RT-PCR)
- Pja1: (TS20, RNA in situ)
- Cavin3: (TS28, knock-in reporter) PMID:24194600
- Aldoa: (TS28, knock-in reporter) PMID:24194600
- Epha2: (TS28, northern) PMID:7918100
- Zfp61: (TS23, RNA in situ)
- Reck: (TS21, RNA in situ)
- Cxcr4: (TS28, northern) PMID:16940167
- Plag1: (TS23, RNA in situ); (TS28, northern) PMID:15606491
- Spata22: (TS22, RT-PCR) PMID:26742488
- Pax8: (TS21, RNA in situ) PMID:39629665; (TS21, RNA in situ) PMID:35794482; 1 more
- Phf8: (TS23, RNA in situ)
- Sema6a: (TS28, knock-in reporter) PMID:24194600
- C1qtnf7: (TS28, knock-in reporter) PMID:24194600
- Cops3: (TS23, RNA in situ)
- Gna11: (TS23, RNA in situ); (TS28, knock-in reporter) PMID:24194600
- Acadm: (TS23, RNA in situ); (TS28, knock-in reporter) PMID:24194600
- Ift74: (TS28, knock-in reporter) PMID:24194600
- Tbx3 (T-box 3): (TS28, northern) PMID:7920656
- Sco1: (TS28, northern) PMID:20864674
- Hspb1: (TS28, knock-in reporter) PMID:24194600; (TS28, RT-PCR)
- Zfp688: (TS23, RNA in situ)
- Nr1h3: (TS23, RNA in situ)
- Slc6a11: (TS28, RT-PCR)
- Tiam1: (TS28, RT-PCR) PMID:12466854
- Rnf25: (TS28, knock-in reporter) PMID:24194600
- Fgd1: (TS28, RT-PCR)
- Gps1: (TS28, western) PMID:15183309
- Tcf21: (TS23, RNA in situ); (TS23, RNA in situ) PMID:11287187; 11 more
- Zfp748: (TS21, RNA in situ) PMID:18588511; (TS20, RNA in situ) PMID:18588511; 1 more
- Mpg: (TS28, RT-PCR) PMID:11062720
- Ogfrl1 (opioid growth factor receptor-like 1): (TS23, RNA in situ)
- Paxbp1: (TS28, RT-PCR) PMID:12466854; (TS22, RNA in situ) PMID:12466854
- Gimap6: (TS28, knock-in reporter) PMID:24194600
- Aopep: (TS28, northern) PMID:17803194
- Apln: (TS28, knock-in reporter) PMID:24194600
- Elfn1: (TS21, RNA in situ)
- Skp1: (TS23, RNA in situ)
- Dip2a: (TS28, RT-PCR) PMID:20861081; (TS28, RT-PCR) PMID:12466854
- Ptpn14: (TS28, knock-in reporter) PMID:24194600
- Atf7ip2 (activating transcription factor 7 interacting protein 2): (TS24, RNA in situ) PMID:17431699; (TS22, RT-PCR) PMID:16850184; 6 more
- Smpdl3a: (TS23, RNA in situ)
- Spint2: (TS20, RNA in situ) PMID:17452023; (TS28, RT-PCR) PMID:20152175
- Pibf1: (TS28, knock-in reporter) PMID:24194600
- Lpxn (leupaxin): (TS23, RNA in situ)
- Mdk: (TS23, RNA in situ); (TS28, knock-in reporter) PMID:24194600
- Paf1: (TS23, RNA in situ)
- Pla2g4c: (TS28, northern) PMID:15950603
- Kmt2c: (TS23, RNA in situ); (TS28, RT-PCR) PMID:16459028; 2 more
- Pank3: (TS28, knock-in reporter) PMID:24194600
- Poc1a: (TS28, knock-in reporter) PMID:24194600
- Mpzl1: (TS28, knock-in reporter) PMID:24194600
- Avpr1a: (TS28, RT-PCR)
- Lamtor3 (late endosomal/lysosomal adaptor, MAPK and MTOR activator 3): (TS23, RNA in situ)
- Nt5c1b: (TS28, knock-in reporter) PMID:24194600
- Btf3: (TS23, RNA in situ)
- Prrx1: (TS22, RNA in situ) PMID:11044607
- Cers6 (ceramide synthase 6): (TS23, RNA in situ)
- Vangl2: (TS23, RNA in situ)
- Cct6b: (TS28, RT-PCR) PMID:12383505
- Rnf138: (TS23, RNA in situ)
- Ccndbp1: (TS28, northern) PMID:9186056; (TS28, RT-PCR)
- Zbtb4: (TS23, RNA in situ); (TS28, knock-in reporter) PMID:24194600
- Snx15: (TS28, knock-in reporter) PMID:24194600
- Lefty2: (TS21, RT-PCR) PMID:23034635; (TS22, RT-PCR) PMID:22396454; 4 more
- Col6a6: (TS28, RT-PCR) PMID:18276594
- Htr5a: (TS28, RT-PCR)
- Piwil1 (piwi-like RNA-mediated gene silencing 1): (TS23, RNA in situ)
- Mrpl58: (TS28, knock-in reporter) PMID:24194600
- Irx6 (Iroquois homeobox 6): (TS21, RT-PCR) PMID:20969841; (TS20, RT-PCR) PMID:20969841; 1 more
- Ehmt1: (TS23, RT-PCR) PMID:35084365
- Stamos: (TS21, RT-PCR) PMID:22844512; (TS20, RT-PCR) PMID:22844512
- Sulf1: (TS21, RNA in situ) PMID:39629665; (TS28, RT-PCR) PMID:17593974
- Fancc: (TS22, RT-PCR) PMID:10951504; (TS24, RT-PCR) PMID:10951504
- C1ql4: (TS28, RT-PCR) PMID:20525073
- Prdm4: (TS28, knock-in reporter) PMID:24194600; (TS21, RNA in situ) PMID:23918801; 1 more
- Lhx9: (TS21, RNA in situ) PMID:10706291; (TS23, RT-PCR) PMID:35084365; 8 more
- Cdca5: (TS28, knock-in reporter) PMID:24194600
- Dcun1d1 (defective in cullin neddylation 1 domain containing 1): (TS23, RNA in situ)
- Oas1d: (TS27, RT-PCR) PMID:17567914
- Zbed3: (TS27, western) PMID:31575650; (TS28, western) PMID:31575650
- Sulf2: (TS28, RT-PCR) PMID:17593974
- N4bp2 (NEDD4 binding protein 2): (TS21, RNA in situ) PMID:14595844
- Egr1: (TS23, RNA in situ); (TS21, RNA in situ)
- Mpv17l2: (TS28, knock-in reporter) PMID:24194600
- Yeats4: (TS23, RNA in situ)
- Mir126b: (TS21, RT-PCR) PMID:23946534
- Onecut2: (TS23, RNA in situ)
- Pdgfra: (TS23, RT-PCR) PMID:35084365; (TS22, RT-PCR) PMID:15533830; 4 more
- Lyl1: (TS23, RNA in situ)
- Ptger4: (TS21, RNA in situ)
- Ermp1: (TS28, knock-in reporter) PMID:24194600
- Btbd18: (TS28, RT-PCR) PMID:28292424
- Nanog: (TS22, RT-PCR) PMID:23034635; (TS27, RT-PCR) PMID:21483752; 5 more
- Adipor1: (TS28, knock-in reporter) PMID:24194600; (TS28, RT-PCR); 1 more
- Ei24: (TS28, RT-PCR); (TS21, RNA in situ) PMID:14595844
- Htr7: (TS28, RT-PCR); (TS28, knock-in reporter) PMID:24194600
- Hyal1: (TS25, RT-PCR) PMID:38310234; (TS23, RT-PCR) PMID:38310234
- Foxo4: (TS23, RNA in situ); (TS28, northern) PMID:10880363
- Cnot6: (TS28, western) PMID:21741365; (TS28, RT-PCR) PMID:30478191
- Ereg: (TS21, RT-PCR) PMID:21123517
- Tph1: (TS28, RT-PCR) PMID:15858217
- H1f10: (TS28, knock-in reporter) PMID:24194600
- Il24: (TS28, knock-in reporter) PMID:24194600
- Mob2: (TS28, knock-in reporter) PMID:24194600
- A630001G21Rik: (TS23, RNA in situ)
- Defb19: (TS21, RT-PCR) PMID:15533830; (TS21, RT-PCR) PMID:12617826; 6 more
- Alas2: (TS28, RT-PCR)
- Uts2 (urotensin 2): (TS28, knock-in reporter) PMID:24194600
- Tbck: (TS28, knock-in reporter) PMID:24194600
- Usp3: (TS28, knock-in reporter) PMID:24194600
- Atp6v0d1: (TS28, RT-PCR)
- Hsd3b: (TS26, immunohistochemistry) PMID:12629678; (TS22, RT-PCR) PMID:25725066; 2 more
- Masp1: (TS28, knock-in reporter) PMID:24194600
- Serbp1: (TS28, RT-PCR) PMID:23894536
- Aplnr: (TS28, knock-in reporter) PMID:24194600
- Tle3: (TS23, RNA in situ)
- Casc3: (TS28, knock-in reporter) PMID:24194600
- Pitrm1: (TS28, RT-PCR) PMID:19877269
- Mlf1: (TS28, western) PMID:15116101
- Tnks2: (TS28, knock-in reporter) PMID:24194600
- Prickle2: (TS28, RT-PCR) PMID:17868671; (TS21, RNA in situ)
- Slc25a5: (TS25, RT-PCR) PMID:25031318; (TS24, RT-PCR) PMID:25031318; 5 more
- Garre1: (TS23, RNA in situ) PMID:21267068
- Spata6: (TS28, western) PMID:12771232; (TS28, northern) PMID:12771232; 1 more
- Slc11a1: (TS28, RT-PCR)
- Git2: (TS23, RNA in situ)
- Il31ra (interleukin 31 receptor A): (TS28, knock-in reporter) PMID:24194600
- Rnf7: (TS23, RNA in situ)
- Adam10: (TS23, RNA in situ)
- Xlr3a (X-linked lymphocyte-regulated 3A): (TS23, RNA in situ) PMID:21267068
- Atg3: (TS28, knock-in reporter) PMID:24194600
- Ly6k: (TS28, RT-PCR) PMID:20920470
- Lin28b: (TS28, knock-in reporter) PMID:24194600
- Trpc5 (transient receptor potential cation channel, subfamily C, member 5): (TS28, knock-in reporter) PMID:24194600
- Axin1: (TS28, RT-PCR) PMID:9230313; (TS28, northern) PMID:9230313
- Tuba3a: (TS28, RT-PCR) PMID:34326397
- Gabrq: (TS28, RT-PCR)
- Crk: (TS23, RNA in situ)
- Tbx19: (TS23, RNA in situ)
- Nlrp4a: (TS25, RT-PCR) PMID:17567914; (TS22, RT-PCR) PMID:17567914; 2 more
- Cox4i1: (TS28, RT-PCR); (TS28, knock-in reporter) PMID:24194600
- Cdc14a: (TS28, knock-in reporter) PMID:24194600
- Trip13: (TS28, knock-in reporter) PMID:24194600
- Lcp1: (TS28, immunohistochemistry) PMID:2686960
- Gria4: (TS28, RT-PCR); (TS21, RNA in situ)
- Fam20c: (TS28, knock-in reporter) PMID:24194600
- Rabac1: (TS28, knock-in reporter) PMID:24194600
- B3gnt3: (TS28, RT-PCR)
- Wdr45: (TS28, western) PMID:34799629
- Nras: (TS28, knock-in reporter) PMID:24194600; (TS28, RT-PCR) PMID:28117393
- Mrpl18: (TS28, knock-in reporter) PMID:24194600
- Ppp2r5a: (TS28, northern) PMID:15095873
- Bola1: (TS28, knock-in reporter) PMID:24194600
- Lamtor1: (TS28, knock-in reporter) PMID:24194600
- Kdm4a: (TS23, RNA in situ)
- Vhl (von Hippel-Lindau tumor suppressor): (TS24, RNA in situ) PMID:8521303
- Hoxc6: (TS28, RT-PCR); (TS23, RNA in situ)
- Rnf149: (TS23, RNA in situ)
- Etv1: (TS28, northern) PMID:9285689
- Wtip: (TS28, knock-in reporter) PMID:24194600
- Parpbp: (TS28, knock-in reporter) PMID:24194600
- Trip12: (TS23, RNA in situ)
- Bacc1: (TS28, knock-in reporter) PMID:24194600; (TS21, RNA in situ)
- Slc7a8 (solute carrier family 7 (cationic amino acid transporter, y+ system), member 8): (TS28, RT-PCR); (TS28, knock-in reporter)
- Pycr1: (TS28, knock-in reporter) PMID:24194600
- Rgs4: (TS28, knock-in reporter); (TS28, RT-PCR)
- Ric8b: (TS28, knock-in reporter) PMID:24194600
- Tpcn1: (TS28, northern) PMID:19557428; (TS28, knock-in reporter) PMID:24194600
- Pld1: (TS20, RNA in situ) PMID:19864314; (TS28, knock-in reporter) PMID:24194600; 3 more
- Zkscan1: (TS23, RNA in situ)
- Keg1: (TS28, knock-in reporter) PMID:24194600
- Ctrb1: (TS20, RT-PCR) PMID:16844427
- Morf4l2 (mortality factor 4 like 2): (TS23, RNA in situ)
- Arid5b: (TS23, RNA in situ)
- Kdm2b: (TS23, RNA in situ)
- Cbx5 (chromobox 5): (TS28, knock-in reporter) PMID:22670227
- Mxd1: (TS23, RNA in situ)
- Gmip: (TS28, knock-in reporter) PMID:24194600
- Nr5a1: (TS22, immunohistochemistry) PMID:17086185; (TS28, RNA in situ) PMID:16003771; 33 more
- Tmeff1: (TS28, RT-PCR) PMID:11025219
- Trpm1: (TS28, knock-in reporter) PMID:24194600
- Vamp3: (TS21, immunohistochemistry) PMID:18321981
- Cfap298 (cilia and flagella associate protien 298): (TS22, RNA in situ) PMID:12466854; (TS28, RT-PCR) PMID:12466854
- Zmiz2: (TS21, RT-PCR) PMID:19931425; (TS20, RNA in situ) PMID:19931425; 6 more
- Tsc22d1 (TSC22 domain family, member 1): (TS23, RNA in situ); (TS21, RNA in situ) PMID:10473130; 1 more
- Lyve1: (TS27, immunohistochemistry) PMID:40105200
- Timm9: (TS23, RNA in situ)
- E330023G01Rik: (TS28, RT-PCR) PMID:24565867
- Erbb2: (TS28, RT-PCR); (TS20, immunohistochemistry) PMID:10545246
- Etv6: (TS23, RNA in situ)
- Acvr2b: (TS28, RT-PCR); (TS28, RNA in situ) PMID:7748787; 1 more
- Rnase1: (TS28, RT-PCR)
- Ccr2: (TS28, RT-PCR)
- Prkab1: (TS28, knock-in reporter) PMID:24194600
- Cdk13: (TS28, knock-in reporter) PMID:31440507
- Etv2 (ets variant 2): (TS21, RT-PCR) PMID:22613723; (TS21, RNA in situ) PMID:22613723; 1 more
- Htra2: (TS28, knock-in reporter) PMID:24194600
- Ccr7: (TS28, RT-PCR)
- Snx18: (TS28, knock-in reporter) PMID:24194600
- Msn: (TS28, knock-in reporter) PMID:24194600; (TS21, RNA in situ) PMID:14595844
- Bmp1: (TS23, RNA in situ)
- Wnt11: (TS28, knock-in reporter) PMID:24194600; (TS23, RT-PCR) PMID:17055474; 6 more
- Hsd17b11: (TS28, knock-in reporter) PMID:24194600
- Nsun5: (TS28, knock-in reporter) PMID:24194600
- Bub1: (TS26, RT-PCR) PMID:8842733; (TS28, RT-PCR) PMID:19617567
- Nr0b1: (TS21, RNA in situ) PMID:10706291; (TS22, RT-PCR) PMID:15533830; 12 more
- Alcam: (TS23, RNA in situ)
- DXHXS423: (TS28, northern) PMID:7757076
- Ppox: (TS28, RT-PCR)
- Phf6: (TS28, northern) PMID:17698420
- Ebf4: (TS23, RNA in situ)
- Cbr3: (TS28, RT-PCR) PMID:12466854; (TS22, RNA in situ) PMID:12466854
- Ly6e (lymphocyte antigen 6 family member E): (TS28, RT-PCR) PMID:28679758
- Mettl4-ps1: (TS28, RT-PCR) PMID:20339383; (TS23, RT-PCR) PMID:20339383
- Pkd2: (TS28, western) PMID:10409293
- Hjv: (TS28, knock-in reporter) PMID:24194600
- Frem3: (TS28, RT-PCR) PMID:17462874
- Abca3: (TS28, knock-in reporter) PMID:24194600
- Tbx6: (TS23, RNA in situ)
- Mageh1: (TS22, RT-PCR); (TS28, RT-PCR); 1 more
- Efcab14 (EF-hand calcium binding domain 14): (TS28, knock-in reporter) PMID:24194600
- Psmd14: (TS23, RNA in situ)
- Dmrtb1: (TS21, RT-PCR) PMID:25082981
- Zkscan6 (zinc finger with KRAB and SCAN domains 6): (TS23, RNA in situ)
- Meiob: (TS23, RT-PCR) PMID:20339383; (TS28, RT-PCR) PMID:20339383; 2 more
- Wsb2: (TS22, RT-PCR) PMID:17504919; (TS27, RT-PCR) PMID:17504919; 5 more
- Zfp27: (TS28, northern) PMID:3143103
- Hoxb5 (homeobox B5): (TS28, RT-PCR)
- Mageb16: (TS26, RT-PCR); (TS22, RT-PCR)
- Snapc1: (TS28, knock-in reporter) PMID:24194600
- Muc16: (TS22, RT-PCR) PMID:18637025; (TS21, RNA in situ) PMID:18637025; 3 more
- Naip1: (TS28, RT-PCR)
- Thap4: (TS23, RNA in situ)
- Akt2: (TS23, RNA in situ); (TS28, RT-PCR) PMID:12783884
- Magee2 (MAGE family member E2): (TS26, RT-PCR); (TS28, RT-PCR); 1 more
- Mir7-2: (TS28, RT-PCR) PMID:17597072
- Parp16: (TS28, knock-in reporter) PMID:24194600
- Tbl3: (TS23, RNA in situ)
- Gpr183: (TS21, RNA in situ)
- Ddx3x: (TS28, RT-PCR); (TS28, RT-PCR) PMID:16728723; 2 more
- Best2: (TS28, knock-in reporter) PMID:24194600
- Gpr87: (TS28, knock-in reporter) PMID:24194600
- Kif2c (kinesin family member 2C): (TS28, knock-in reporter) PMID:24194600
- Zfp580: (TS28, knock-in reporter) PMID:24194600
- Zfp157: (TS24, knock-in reporter) PMID:23315963
- Pde4c: (TS28, knock-in reporter) PMID:24194600
- Zdbf2: (TS28, RT-PCR) PMID:24589776; (TS27, RT-PCR) PMID:24589776
- Hells: (TS28, knock-in reporter) PMID:24194600
- Insl6: (TS28, RT-PCR) PMID:19520787
- Kcnh3: (TS28, knock-in reporter) PMID:24194600
- Spdya: (TS21, RT-PCR) PMID:22844512; (TS20, RT-PCR) PMID:22844512; 3 more
- Il1a: (TS28, knock-in reporter) PMID:24194600
- Csnk1d: (TS23, RNA in situ)
- Nat1 (N-acetyl transferase 1): (TS28, knock-in reporter) PMID:24194600
- Gng13: (TS26, RNA in situ) PMID:17497668; (TS20, RT-PCR) PMID:17497668; 11 more
- Cyp26b1: (TS20, RT-PCR) PMID:12617826; (TS20, RT-PCR) PMID:15533830; 7 more
- Tspan11: (TS28, knock-in reporter) PMID:24194600
- Nsd1: (TS28, RT-PCR) PMID:24982181; (TS23, RNA in situ)
- Rilpl2: (TS28, knock-in reporter) PMID:24194600
- Pigh: (TS28, knock-in reporter) PMID:24194600
- Eef1b2: (TS27, RT-PCR) PMID:24589776; (TS28, RT-PCR) PMID:24589776
- Gm11545: (TS28, RT-PCR) PMID:31322925
- Emc8: (TS28, knock-in reporter) PMID:24194600
- Ezh2: (TS28, RT-PCR) PMID:40923763; (TS28, RT-PCR); 1 more
- Mirc6: (TS28, RT-PCR) PMID:29337408
- Omt2a: (TS28, RT-PCR) PMID:18354036
- Clspn: (TS28, knock-in reporter) PMID:24194600; (TS22, RNA in situ) PMID:17290426
- Rnf13: (TS28, knock-in reporter) PMID:24194600
- C1ql2: (TS28, RT-PCR) PMID:20525073
- Rab11fip5: (TS28, knock-in reporter) PMID:24194600
- Ska2: (TS28, knock-in reporter) PMID:24194600
- Phgdh: (TS20, immunohistochemistry) PMID:39262797; (TS24, immunohistochemistry) PMID:39262797
- Cep164: (TS28, knock-in reporter) PMID:24194600
- Cd7: (TS28, RT-PCR)
- Nphp1: (TS21, RNA in situ)
- Foxo3: (TS23, RT-PCR) PMID:35084365; (TS23, RNA in situ); 1 more
- Lcor: (TS23, RNA in situ)
- Zfp758: (TS23, RNA in situ)
- Kpna1: (TS22, western) PMID:26399853; (TS20, western) PMID:26399853; 2 more
- Slc39a7: (TS28, knock-in reporter) PMID:24194600
- Jarid2: (TS23, RNA in situ)
- Gpx1: (TS28, northern) PMID:8165054; (TS28, knock-in reporter) PMID:24194600
- Sesn1: (TS28, knock-in reporter) PMID:24194600
- Hlcs (holocarboxylase synthetase (biotin- [propriony-Coenzyme A-carboxylase (ATP-hydrolysing)] ligase)): (TS28, RT-PCR) PMID:12466854
- Zfp687: (TS23, RNA in situ)
- Adamts15: (TS28, knock-in reporter) PMID:24194600
- Dlg5: (TS28, knock-in reporter) PMID:24194600
- Egr4: (TS23, RNA in situ)
- 4933427D14Rik: (TS28, knock-in reporter) PMID:24194600
- Eef1akmt2: (TS28, knock-in reporter) PMID:24194600
- Cpb2: (TS21, RNA in situ); (TS20, RNA in situ)
- Notch4: (TS28, RT-PCR)
- Mier3: (TS23, RNA in situ)
- Mad2l2: (TS28, RT-PCR) PMID:24356953; (TS28, western) PMID:23463509
- Mbnl3: (TS23, RNA in situ)
- Htr1f: (TS28, knock-in reporter) PMID:24194600; (TS28, RT-PCR)
- Bad: (TS28, RT-PCR)
- Phtf1: (TS28, knock-in reporter) PMID:24194600; (TS23, RNA in situ)
- Trp53: (TS26, western) PMID:29242197; (TS25, western) PMID:39725823; 6 more
- Tceal8: (TS23, RNA in situ)
- Ppp1r3c: (TS21, RNA in situ); (TS21, immunohistochemistry) PMID:41811847; 1 more
- D11Pas48: (TS28, RT-PCR) PMID:12383505
- Ppan: (TS28, RT-PCR) PMID:35554497
- G6pdx: (TS28, RT-PCR) PMID:9169132
- B3galnt1: (TS28, RT-PCR); (TS28, RT-PCR) PMID:17431699
- Alg14: (TS28, knock-in reporter) PMID:24194600
- Akt1: (TS28, RT-PCR); (TS28, RT-PCR) PMID:12783884; 1 more
- Lpin2 (lipin 2): (TS22, RNA in situ) PMID:11044607
- Slc7a14: (TS28, RT-PCR) PMID:24670872
- Ctcf: (TS28, RT-PCR)
- Limk2: (TS23, RNA in situ)
- Rnf6 (ring finger protein (C3H2C3 type) 6): (TS23, RNA in situ)
- Mbd1: (TS23, RNA in situ)
- Dnajb12: (TS28, knock-in reporter) PMID:24194600
- Greb1: (TS23, RNA in situ); (TS20, RNA in situ); 1 more
- D11Pas14: (TS28, RT-PCR) PMID:12383505
- Ginm1: (TS28, knock-in reporter) PMID:24194600
- Cd164: (TS21, RNA in situ) PMID:14595844
- Mir6240: (TS20, RT-PCR) PMID:41255714; (TS22, RT-PCR) PMID:41255714
- Dvl1: (TS27, RT-PCR) PMID:18351675; (TS28, RT-PCR) PMID:18351675
- Blm: (TS28, northern) PMID:9808625
- Ppp1r9a: (TS22, RT-PCR) PMID:20168089
- Baz2a: (TS23, RNA in situ)
- Ptpn23 (protein tyrosine phosphatase, non-receptor type 23): (TS28, northern) PMID:12051830
- Spic: (TS23, RNA in situ)
- Mmp7: (TS28, RT-PCR)
- Mir7-1: (TS28, RT-PCR) PMID:17597072
- Palld (palladin, cytoskeletal associated protein): (TS28, RT-PCR) PMID:18924229
- Adcy4: (TS28, RT-PCR)
- Rfx3: (TS23, RNA in situ)
- Ncbp3: (TS28, knock-in reporter) PMID:24194600
- Ovch2: (TS28, knock-in reporter) PMID:24194600
- Efemp2: (TS28, RT-PCR)
- Tent4a: (TS28, knock-in reporter) PMID:24194600
- Fam220a: (TS28, western) PMID:23917203
- Ltbp1: (TS20, RNA in situ); (TS23, RNA in situ)
- Morc4: (TS23, RNA in situ)
- Cdc25a: (TS28, RNase protection) PMID:7635051; (TS28, RT-PCR) PMID:24982181
- Airn: (TS22, RT-PCR) PMID:20168089
- Arf2: (TS28, knock-in reporter) PMID:24194600
- Hapln1: (TS21, RNA in situ); (TS28, knock-in reporter) PMID:24194600
- Atn1: (TS28, knock-in reporter) PMID:24194600
- Usp19: (TS21, RNA in situ) PMID:14595844
- Pknox1: (TS22, RNA in situ) PMID:12466854
- C1qa: (TS20, RNA in situ)
- Trim3: (TS23, RNA in situ)
- Ptcd3: (TS28, knock-in reporter) PMID:24194600
- Polr2h: (TS28, knock-in reporter) PMID:24194600
- Zfp281: (TS23, RNA in situ)
- Chuk: (TS28, RT-PCR) PMID:19703589; (TS28, RT-PCR)
- Plxna3: (TS23, RNA in situ)
- Pvalb: (TS28, RT-PCR)
- Csrnp3: (TS28, RT-PCR) PMID:18291095; (TS28, northern) PMID:17726538
- Nr1i2: (TS23, RNA in situ)
- Ap1ar (adaptor-related protein complex 1 associated regulatory protein): (TS28, knock-in reporter) PMID:24194600
- Ogn: (TS28, knock-in reporter) PMID:24194600
- Golga3 (golgin A3): (TS28, knock-in reporter) PMID:24194600
- Tcf7l2: (TS23, RNA in situ)
- Otx1: (TS23, RNA in situ)
- Mir103-2: (TS21, RT-PCR) PMID:23946534
- Zfp446: (TS23, RNA in situ)
- Dhx16: (TS28, knock-in reporter) PMID:24194600
- Pold2: (TS28, knock-in reporter) PMID:24194600
- Hoxa2: (TS23, RNA in situ)
- Efna4: (TS28, knock-in reporter) PMID:24194600
- Itga5: (TS28, RT-PCR)
- Cnr1 (cannabinoid receptor 1): (TS28, RT-PCR); (TS22, RNA in situ) PMID:14681479
- Map3k10: (TS23, RNA in situ)
- Cd81: (TS22, RT-PCR) PMID:20168089
- Ppip5k2 (diphosphoinositol pentakisphosphate kinase 2): (TS28, knock-in reporter) PMID:24194600
- Inpp5e: (TS28, knock-in reporter) PMID:24194600
- Tcf7l1: (TS23, RNA in situ)
- Ajap1: (TS28, knock-in reporter) PMID:24194600
- Diaph3: (TS28, knock-in reporter) PMID:24194600
- Zfp24: (TS23, RNA in situ)
- Apoe: (TS28, RT-PCR); (TS28, RT-PCR) PMID:15265030
- Mir3099: (TS28, RT-PCR) PMID:21466694
- Timp1: (TS22, western) PMID:12815621; (TS23, western) PMID:12815621; 12 more
- Lama1: (TS28, RNA in situ); (TS20, RNA in situ); 1 more
- Tab1: (TS23, RNA in situ)
- Tacr3: (TS28, RT-PCR)
- Mapk1: (TS25, western) PMID:38310234; (TS23, western) PMID:38310234; 2 more
- Mir106b: (TS28, RT-PCR) PMID:17597072
- Ptpn2 (protein tyrosine phosphatase, non-receptor type 2): (TS28, northern) PMID:1731319
- Hax1: (TS21, RNA in situ) PMID:14595844
- Zfp40: (TS28, northern) PMID:8432396; (TS23, RNA in situ); 2 more
- Agtr1a: (TS28, RT-PCR) PMID:8074205
- Serpinb2 (serine (or cysteine) peptidase inhibitor, clade B, member 2): (TS28, knock-in reporter) PMID:24194600
- 8030497I03Rik: (TS20, RNA in situ)
- Fbxo5: (TS28, RT-PCR) PMID:16456547
- Cryaa: (TS22, RNA in situ) PMID:12466854
- Mfsd11: (TS28, RT-PCR) PMID:27272503
- Arf6: (TS28, western) PMID:21069828; (TS28, RNA in situ) PMID:21069828; 5 more
- Rnf180: (TS23, RNA in situ)
- Prkar1b (protein kinase, cAMP dependent regulatory, type I beta): (TS28, RT-PCR)
- Dmrtc1c2: (TS20, RNA in situ); (TS22, RNA in situ); 2 more
- Atp2a2: (TS28, knock-in reporter) PMID:24194600
- Top6bl: (TS28, RT-PCR) PMID:30388401; (TS27, RT-PCR) PMID:30388401; 3 more
- Rac1: (TS25, RT-PCR) PMID:27050391; (TS27, western) PMID:27050391; 6 more
- Mkx: (TS23, RNA in situ)
- Zfp462: (TS23, RNA in situ)
- Aasdhppt: (TS28, knock-in reporter) PMID:24194600
- Rbpjl: (TS28, knock-in reporter) PMID:24194600; (TS23, RNA in situ)
- Rexo2: (TS28, knock-in reporter) PMID:24194600
- Ptk2b: (TS24, RT-PCR) PMID:20737507; (TS22, RT-PCR) PMID:20737507; 3 more
- Fdxacb1: (TS28, knock-in reporter) PMID:24194600
- Zbtb5: (TS28, knock-in reporter) PMID:24194600
- Hbb-bh2: (TS28, knock-in reporter) PMID:24194600
- Nedd8: (TS28, western) PMID:15183309
- Itih5: (TS21, RNA in situ)
- Sema3b: (TS23, RNA in situ)
- Drd1: (TS28, RT-PCR)
- Comt: (TS28, knock-in reporter) PMID:24194600
- Impact (impact, RWD domain protein): (TS22, RT-PCR) PMID:20168089
- Hoxc9: (TS28, northern) PMID:1353983; (TS23, RNA in situ); 1 more
- Ptpdc1: (TS28, knock-in reporter) PMID:24194600
- Noc2l (NOC2 like nucleolar associated transcriptional repressor): (TS28, RT-PCR) PMID:16322561
- Ftdc1: (TS28, RT-PCR) PMID:31322925
- Plekha3: (TS28, knock-in reporter) PMID:24194600
- Trpt1: (TS28, northern) PMID:12051830
- Slc2a2: (TS28, knock-in reporter) PMID:24194600
- Csnk1g2: (TS23, RNA in situ)
- Sox15: (TS28, RT-PCR) PMID:12915303; (TS28, RT-PCR); 6 more
- Fermt3: (TS28, RT-PCR) PMID:16876785; (TS28, western) PMID:16876785
- Rab6a: (TS28, western) PMID:20360680
- Dlgap5: (TS28, northern) PMID:18676373
- Chd4: (TS28, knock-in reporter) PMID:24194600; (TS21, RNA in situ) PMID:14595844
- Gadd45g: (TS20, RT-PCR) PMID:23516551
- Arhgdib: (TS28, northern) PMID:7512369
- Klf7: (TS28, knock-in reporter) PMID:24194600; (TS23, RNA in situ)
- Commd3: (TS23, RNA in situ)
- Dbf4: (TS28, knock-in reporter) PMID:24194600
- Ece1: (TS28, northern) PMID:10811845
- Ubb: (TS28, RT-PCR) PMID:15265030
- Ifnb1: (TS28, RT-PCR) PMID:24982181
- Rab4a (RAB4A, member RAS oncogene family): (TS28, knock-in reporter) PMID:24194600
- Lgals3: (TS28, knock-in reporter) PMID:24194600
- Xbp1: (TS23, RNA in situ)
- Aurkb: (TS28, RT-PCR)
- H3c6: (TS28, RT-PCR) PMID:26159997
- Mir9-1 (microRNA 9-1): (TS28, RT-PCR) PMID:17597072
- Sox8: (TS28, RT-PCR); (TS23, RT-PCR) PMID:35084365; 7 more
- Fbxo43: (TS28, western) PMID:16456547; (TS23, RT-PCR) PMID:38310234; 2 more
- Mettl3: (TS23, RNA in situ)
- Ly96 (lymphocyte antigen 96): (TS28, northern) PMID:10891475
- Taf7: (TS23, RNA in situ)
- Cd99l2: (TS21, RNA in situ); (TS28, northern) PMID:12706889
- Cyba: (TS23, RNA in situ)
- Kdm6a: (TS21, RT-PCR) PMID:9499428
- Nipsnap1: (TS22, RNA in situ) PMID:11044607
- Pld3: (TS28, northern) PMID:12051830
- Grtp1: (TS28, RT-PCR) PMID:11564724
- Mmgt2: (TS28, knock-in reporter) PMID:24194600
- Zfp532: (TS23, RNA in situ)
- Tek: (TS28, northern) PMID:1282811
- Zfp780b: (TS23, RNA in situ)
- Prap1: (TS28, RT-PCR)
- Dcaf10: (TS28, knock-in reporter) PMID:24194600
- Cgrrf1: (TS23, RNA in situ)
- Slc8a3 (solute carrier family 8 (sodium/calcium exchanger), member 3): (TS28, knock-in reporter) PMID:24194600
- Nfya: (TS28, western) PMID:8157699
- Rgl2: (TS28, RT-PCR)
- Tkt: (TS28, RT-PCR)
- H2-M3: (TS28, RT-PCR) PMID:18416856
- Daam1: (TS28, knock-in reporter) PMID:24194600; (TS23, RNA in situ)
- Kdm5a: (TS23, RNA in situ)
- Psmg1: (TS22, RNA in situ) PMID:12466854; (TS28, RT-PCR) PMID:12466854
- Ace: (TS28, RT-PCR)
- Maged1: (TS22, RT-PCR); (TS26, RT-PCR); 2 more
- Dlx1: (TS23, RNA in situ)
- Exosc5: (TS28, RT-PCR) PMID:37940010
- Spry2: (TS21, RNA in situ)
- Bysl (bystin-like): (TS28, RT-PCR) PMID:17242206
- Vldlr: (TS21, RNA in situ)
- Hif1a: (TS28, RT-PCR) PMID:9558407; (TS28, RNase protection) PMID:9558407; 1 more
- Mcm10: (TS28, RT-PCR) PMID:21693137
- Frem2: (TS28, RT-PCR) PMID:17462874
- Cldn5: (TS21, RNA in situ)
- Tgfb3: (TS28, northern) PMID:2069871
- Borcs6: (TS28, knock-in reporter) PMID:24194600
- D130062J21Rik: (TS20, RNA in situ)
- Pon2: (TS28, RT-PCR); (TS28, knock-in reporter) PMID:24194600
- Cst8: (TS21, RT-PCR) PMID:9826679; (TS25, RT-PCR) PMID:9826679; 3 more
- Fto: (TS23, RT-PCR) PMID:20969841; (TS20, RT-PCR) PMID:20969841; 1 more
- Msx2: (TS23, RNA in situ)
- Ywhab: (TS20, RNA in situ)
- Sgcb: (TS20, RNA in situ)
- Ube2h: (TS28, RT-PCR)
- Fanca: (TS22, RT-PCR) PMID:10951504; (TS24, RT-PCR) PMID:10951504; 1 more
- Hic1: (TS28, RT-PCR) PMID:21309068; (TS23, RNA in situ)
- Poldip2: (TS20, RNA in situ)
- Dclk1: (TS21, RT-PCR) PMID:19864314
- Casp12: (TS28, knock-in reporter); (TS28, RT-PCR)
- Nek2: (TS28, knock-in reporter) PMID:24194600
- Rbx1: (TS23, RNA in situ)
- Hivep3: (TS23, RNA in situ)
- Cnot3: (TS28, western) PMID:21741365
- Cfap144 (cilia and flagella associated protein 144): (TS28, RT-PCR) PMID:30279523
- Btg2: (TS28, knock-in reporter) PMID:24194600
- Pou6f2: (TS23, RNA in situ)
- Mfsd8: (TS28, knock-in reporter) PMID:24194600
- Gsk3b: (TS28, RT-PCR); (TS28, knock-in reporter); 1 more
- Fam120b: (TS28, knock-in reporter) PMID:24194600
- Btbd1: (TS28, knock-in reporter) PMID:24194600
- Cln8: (TS28, northern) PMID:15826318
- Gprc5b (G protein-coupled receptor, family C, group 5, member B): (TS28, knock-in reporter) PMID:24194600
- Cacna1c: (TS28, knock-in reporter); (TS28, RT-PCR)
- Pcsk4: (TS28, knock-in reporter) PMID:24194600
- Trib1: (TS28, knock-in reporter) PMID:24194600
- Kif3b: (TS28, western) PMID:7559760
- Nfkbie: (TS23, RNA in situ)
- Traf4: (TS23, RNA in situ)
- Bclaf1: (TS28, knock-in reporter) PMID:24194600; (TS23, RNA in situ)
- Lefty1: (TS23, RT-PCR) PMID:23034635; (TS22, RT-PCR) PMID:23034635; 3 more
- Commd9: (TS28, knock-in reporter) PMID:24194600
- Zmat3: (TS23, RNA in situ)
